Organism: Drosophila melanogaster
Source: FlyEnrichr library GO Biological Process 2018
Set type: genes annotated to a Gene Ontology biological process

Genes (23):
- sens (senseless)
- osa (osa)
- svp (seven up)
- Dsor1 (Downstream of raf1)
- Pph13 (PvuII-PstI homology 13)
- CSN8 (COP9 signalosome subunit 8)
- emc (extra macrochaetae)
- Raf (Raf oncogene)
- pros (prospero)
- edl (ETS-domain lacking)
- arm (armadillo)
- gl (glass)
- pnt (pointed)
- Ras85D (Ras oncogene at 85D)
- sdt (stardust)
- oc (ocelliless)
- Cbl (Cbl proto-oncogene)
- dos (daughter of sevenless)
- sw (short wing)
- Khc (Kinesin heavy chain)
- DCTN1-p150 (Dynactin 1, p150 subunit)
- ebi (ebi)
- ave (aveugle)

Gene list: photoreceptor cell differentiation (GO:0046530)
